Organism: Homo sapiens
Source: Enrichr library Transcription Factor PPIs
Set type: proteins that physically interact with the named protein or belong to its complex

Genes (25):
- GMNN (geminin DNA replication inhibitor)
- PHC3 (polyhomeotic homolog 3)
- NANOG (Nanog homeobox)
- CBX2 (chromobox 2)
- HDAC2 (histone deacetylase 2)
- CBX4 (chromobox 4)
- CBX6 (chromobox 6)
- PCGF2 (polycomb group ring finger 2)
- RING1 (ring finger protein 1)
- ELAVL1 (ELAV like RNA binding protein 1)
- BMI1 (BMI1 proto-oncogene, polycomb ring finger)
- UBE2I (ubiquitin conjugating enzyme E2 I)
- CBX8 (chromobox 8)
- SFMBT1 (Scm like with four mbt domains 1)
- SCML1 (Scm polycomb group protein like 1)
- POU5F1 (POU class 5 homeobox 1)
- HSPA8 (heat shock protein family A (Hsp70) member 8)
- RNF2 (ring finger protein 2)
- PPP1CA (protein phosphatase 1 catalytic subunit alpha)
- TFCP2L1 (transcription factor CP2 like 1)
- SCMH1 (Scm polycomb group protein homolog 1)
- RUNX1 (RUNX family transcription factor 1)
- CBX7 (chromobox 7)
- PHC2 (polyhomeotic homolog 2)
- PPP1CC (protein phosphatase 1 catalytic subunit gamma)

Gene list: PHC1
